Compound: PD229057
Species: Homo sapiens
Database: Probes & Drugs

Targets (9):
- ALDH1A1 (aldehyde dehydrogenase 1 family member A1): biochemical pActivity 4.35
- GAA (alpha glucosidase): biochemical pActivity 4.25
- KCNH2 (potassium voltage-gated channel subfamily H member 2): biochemical pActivity 6.75
- KDM4E (lysine demethylase 4E): biochemical pActivity 4.55
- MAPK1 (mitogen-activated protein kinase 1): biochemical pActivity 4.9
- MAPT (microtubule associated protein tau): biochemical pActivity 5.85
- RAB9A (RAB9A, member RAS oncogene family): biochemical pActivity 5.2
- RORC (RAR related orphan receptor C): biochemical pActivity 5.18
- SMN1 (survival of motor neuron 1, telomeric): biochemical pActivity 4.9
